Organism: Homo sapiens
Source: Harmonizome dataset NURSA Protein-Protein Interactions
Set type: interacting protein
Association: protein-protein associations by co-occurrence of proteins in complexes recovered using IP-MS
Measurement: protein complex by immuno-precipitation followed by mass spectrometry

Genes (2):
- KPNA6 (karyopherin subunit alpha 6)
- KPNA1 (karyopherin subunit alpha 1)

Gene list: KPNA5
karyopherin alpha 5 (importin alpha 6). The transport of molecules between the nucleus and the cytoplasm in eukaryotic cells is mediated by the nuclear pore complex (NPC) which consists of 60-100 proteins and is probably 120 million daltons in molecular size. Small molecules (up to 70 kD) can pass through the nuclear pore by nonselective diffusion; larger molecules are transported by an active process. Most nuclear proteins contain short basic amino acid sequences known as nuclear localization signals (NLSs). KPNA5 protein belongs to the importin alpha protein family and is thought to be involved in NLS-dependent protein import into the nucleus. [provided by RefSeq, Jul 2008] (NCBI Entrez Gene Database, 3841)
Link: http://www.ncbi.nlm.nih.gov/gene/3841
